hairy root culture
Homo sapiens, Harmonizome dataset TISSUES Text-mining Tissue Protein Expression Evidence Scores

A relatively new type of plant culture, which consists of highly branched roots of a plant, covered with a mass of tiny root hairs. (BRENDA Tissue and Enzyme Source Ontology, BTO_0003915)

Set type: tissue
Association: protein-tissue associations from automated text-mining of biomedical literature
Measurement: association by text-mining

Genes (56):
LRBA, HPD, SGCD, LUM, CLNK, ZFYVE1, HMGA1, PANX3, TECR, PANX2, HMGCR, CASD1, SRM, TRAF2, KHDRBS3, GUSB, FDPS, LSS, CYP4V2, ODC1, KLF6, DHX9, B4GALNT2, FDFT1, DDC,
PANX1, TAT, KIR2DL3, EN1, KLHL27, KIR2DL1, SCN2A, GLUL, PNMA2, HBD, PFN1, WDHD1, GGPS1, HBB, UGT1A3, SLC35A2, CALR, IFNA2, POR, UGT1A7, UGT1A10, UGT1A8, UGT1A5, UGT1A4, CD9,
COL18A1, UGT1A9, IGHV3-30, UGT1A1, LOX, ACHE
